negative regulation of cytokine-mediated signaling pathway
Mus musculus, Gene Ontology annotations

Any process that stops, prevents, or reduces the frequency, rate or extent of the cytokine mediated signaling pathway.

Identifier: GO:0001960
Synonyms: down regulation of cytokine mediated signaling pathway; down-regulation of cytokine mediated signaling pathway; downregulation of cytokine mediated signaling pathway; negative regulation of cytokine and chemokine mediated signaling pathway; negative regulation of cytokine mediated signaling pathway; negative regulation of cytokine mediated signalling pathway
Parent terms: is a regulation of cytokine-mediated signaling pathway; is a negative regulation of signal transduction; is a negative regulation of response to cytokine stimulus
Regulates: negatively regulates cytokine-mediated signaling pathway
Child terms with annotated genes: negative regulation of tumor necrosis factor-mediated signaling pathway (29); negative regulation of type II interferon-mediated signaling pathway (6); negative regulation of type I interferon-mediated signaling pathway (27); negative regulation of chemokine-mediated signaling pathway (9); negative regulation of interleukin-6-mediated signaling pathway (2); negative regulation of Kit signaling pathway (2); negative regulation of interleukin-2-mediated signaling pathway (1); negative regulation of interleukin-4-mediated signaling pathway (2); negative regulation of macrophage colony-stimulating factor signaling pathway (3); negative regulation of interleukin-17-mediated signaling pathway (3); negative regulation of interleukin-18-mediated signaling pathway (1); negative regulation of interleukin-1-mediated signaling pathway (6)
Aspect: biological process
Evidence codes: IBA biological aspect of ancestor; IC inferred by curator; IDA direct assay; IEA electronic annotation; IMP mutant phenotype; ISO sequence orthology; ISS sequence or structural similarity

Genes annotated directly (10):
- Sorl1 (sortilin-related receptor, LDLR class A repeats-containing): involved in, ISS; IEA; ISO
- Ptprf (protein tyrosine phosphatase receptor type F): involved in, ISO
- Ptprc (protein tyrosine phosphatase receptor type C): involved in, IDA PMID:11201744
- Palm3 (paralemmin 3): involved in, IBA; ISO
- Cav1 (caveolin 1, caveolae protein): acts upstream of or within, IMP (negatively regulates cytokine-mediated signaling pathway) PMID:12388746
- Sigirr (single immunoglobulin and toll-interleukin 1 receptor (TIR) domain): involved in, IMP PMID:12925853
- Cish (cytokine inducible SH2-containing protein): acts upstream of or within, IDA PMID:12618484
- Irak3 (interleukin-1 receptor-associated kinase 3): involved in, IC PMID:12150927; IEA
- Il36rn (interleukin 36 receptor antagonist): involved in, IEA; ISO
- Ecm1 (extracellular matrix protein 1): acts upstream of or within, IDA PMID:21217760

Further genes annotated to more specific terms (81):
- Mmp12 (matrix metallopeptidase 12)
- Samhd1 (SAM domain and HD domain, 1)
- Naip6 (NLR family, apoptosis inhibitory protein 6)
- Usp18 (ubiquitin specific peptidase 18)
- Naip1 (NLR family, apoptosis inhibitory protein 1)
- Birc7 (baculoviral IAP repeat-containing 7)
- Tank (TRAF family member-associated Nf-kappa B activator)
- Ccdc3 (coiled-coil domain containing 3)
- Cnot7 (CCR4-NOT transcription complex, subunit 7)
- Naip5 (NLR family, apoptosis inhibitory protein 5)
- Naip7 (NLR family, apoptosis inhibitory protein 7)
- Ttll12 (tubulin tyrosine ligase-like family, member 12)
- Trem2 (triggering receptor expressed on myeloid cells 2)
- Ppp2cb (protein phosphatase 2 (formerly 2A), catalytic subunit, beta isoform)
- Gas6 (growth arrest specific 6)
- Cyld (CYLD lysine 63 deubiquitinase)
- Mettl3 (methyltransferase 3, N6-adenosine-methyltransferase complex catalytic subunit)
- Nol3 (nucleolar protein 3 (apoptosis repressor with CARD domain))
- Dnaja3 (DnaJ heat shock protein family (Hsp40) member A3)
- Nr1h4 (nuclear receptor subfamily 1, group H, member 4)
- Naip2 (NLR family, apoptosis inhibitory protein 2)
- Slit3 (slit guidance ligand 3)
- Tjp2 (tight junction protein 2)
- F2rl1 (F2R like trypsin receptor 1)
- Traf3ip2 (TRAF3 interacting protein 2)
- Xiap (X-linked inhibitor of apoptosis)
- Anxa4 (annexin A4)
- Adar (adenosine deaminase, RNA-specific)
- Rabgef1 (RAB guanine nucleotide exchange factor (GEF) 1)
- Oas1a (2'-5' oligoadenylate synthetase 1A)
- Oas1c (2'-5' oligoadenylate synthetase 1C)
- Dcst1 (DC-STAMP domain containing 1)
- Ackr5 (atypical chemokine receptor 5)
- Padi2 (peptidyl arginine deiminase, type II)
- Cactin (cactin, spliceosome C complex subunit)
- Peli3 (pellino 3)
- Oas1e (2'-5' oligoadenylate synthetase 1E)
- Nlrc5 (NLR family, CARD domain containing 5)
- Gps2 (G protein pathway suppressor 2)
- Dicer1 (dicer 1, ribonuclease type III)
- Gigyf2 (GRB10 interacting GYF protein 2)
- Rnf113a2 (ring finger protein 113A2)
- Il1r2 (interleukin 1 receptor, type II)
- Oas1d (2'-5' oligoadenylate synthetase 1D)
- Il17a (interleukin 17A)
- Rffl (ring finger and FYVE like domain containing protein)
- Robo1 (roundabout guidance receptor 1)
- Il6st (interleukin 6 signal transducer)
- Oas3 (2'-5' oligoadenylate synthetase 3)
- Sh2b3 (SH2B adaptor protein 3)
- Tax1bp1 (Tax1 (human T cell leukemia virus type I) binding protein 1)
- Ythdf2 (YTH N6-methyladenosine RNA binding protein 2)
- Smim30 (small integral membrane protein 30)
- Mul1 (mitochondrial ubiquitin ligase activator of NFKB 1)
- Trex1 (three prime repair exonuclease 1)
- Usp25 (ubiquitin specific peptidase 25)
- Eif4e2 (eukaryotic translation initiation factor 4E member 2)
- Slit2 (slit guidance ligand 2)
- Il6 (interleukin 6)
- Rnf113a1 (ring finger protein 113A1)
- Otop1 (otopetrin 1)
- Oas1h (2'-5' oligoadenylate synthetase 1H)
- Stat2 (signal transducer and activator of transcription 2)
- Arg1 (arginase, liver)
- H2bc21 (H2B clustered histone 21)
- Ptpn2 (protein tyrosine phosphatase, non-receptor type 2)
- Isg15 (ISG15 ubiquitin-like modifier)
- Cldn18 (claudin 18)
- Otud4 (OTU domain containing 4)
- Ccl5 (C-C motif chemokine ligand 5)
- Pparg (peroxisome proliferator activated receptor gamma)
- Adipoq (adiponectin, C1Q and collagen domain containing)
- Ythdf3 (YTH N6-methyladenosine RNA binding protein 3)
- Stap1 (signal transducing adaptor family member 1)
- Tnfrsf11b (tumor necrosis factor receptor superfamily, member 11b (osteoprotegerin))
- Parp14 (poly (ADP-ribose) polymerase family, member 14)
- Oas1f (2'-5' oligoadenylate synthetase 1F)
- Pias4 (protein inhibitor of activated STAT 4)
- Apoa1 (apolipoprotein A-I)
- Traip (TRAF-interacting protein)
- Il1rn (interleukin 1 receptor antagonist)
